protein serine/threonine kinase binding
Homo sapiens, Gene Ontology annotations

Binding to a protein serine/threonine kinase.

Identifier: GO:0120283
Parent terms: is a protein kinase binding
Aspect: molecular function
Evidence codes: EXP inferred from experiment; IEA electronic annotation; IPI physical interaction

Genes annotated directly (30):
- APP (amyloid beta precursor protein): enables, IPI with ROCK2 (occurs in cerebral cortex neuron; occurs in dentate gyrus molecular layer; occurs in parietal cortex) PMID:24305806
- AXIN1 (axin 1): enables, IPI with GSK3B PMID:18593713
- BACE1 (beta-secretase 1): enables, IPI with ROCK2 (part of positive regulation of amyloid-beta formation; part of positive regulation of amyloid precursor protein catabolic process; occurs in cerebral cortex neuron; part of positive regulation of amyloid-beta formation; part of positive regulation of amyloid precursor protein catabolic process) PMID:24305806
- CAB39 (calcium binding protein 39): enables, IPI with OXSR1 PMID:21423148; IPI with STK39 PMID:21423148
- CCDC102B (coiled-coil domain containing 102B): enables, IPI with NEK2 PMID:30404835
- CDC25C (cell division cycle 25C): enables, IPI with MARK3 PMID:9543386
- CDC6 (cell division cycle 6): enables, IPI with CDK1 PMID:21041660; IPI with PLK1 (part of regulation of mitotic metaphase/anaphase transition) PMID:21041660
- CDKN1A (cyclin dependent kinase inhibitor 1A): enables, IPI with CDK2 PMID:11463845
- DAZAP2 (DAZ associated protein 2): enables, IPI with HIPK2 PMID:33591310
- DNAJB2 (DnaJ heat shock protein family (Hsp40) member B2): enables, IPI with CSNK2A2 PMID:28031292; IPI with CSNK2A1 PMID:28031292
- FERMT2 (FERM domain containing kindlin 2): enables, IPI with MYLK (occurs in mesenchymal stem cell) PMID:29496737
- FOXM1 (forkhead box M1): enables, IPI with ROCK2 PMID:27399334; IPI with ROCK1 PMID:27399334
- IRF5 (interferon regulatory factor 5): enables, IPI with TBK1 PMID:22412986
- MAP3K7 (mitogen-activated protein kinase kinase kinase 7): enables, IEA
- MAPK8 (mitogen-activated protein kinase 8): enables, IPI with MARK3 PMID:11865055
- MAPRE1 (microtubule associated protein RP/EB family member 1): enables, IPI with UniProtKB:A0A0G2JYZ1 (occurs in brain; has input TTBK2) PMID:26323690
- MAPRE3 (microtubule associated protein RP/EB family member 3): enables, IPI with UniProtKB:A0A0G2JTK1 (occurs in brain; has input TTBK1) PMID:26323690; IPI with TTBK2 PMID:26323690
- MAVS (mitochondrial antiviral signaling protein): enables, IPI with TBK1 PMID:18818105
- MCRS1 (microspherule protein 1): enables, IPI with TTBK2 PMID:27263857
- NAIP (NLR family apoptosis inhibitory protein): enables, IPI with MARK3 PMID:11865055
- PRKCH (protein kinase C eta): enables, IPI with PRKCH PMID:34593629; IPI with PRKCE PMID:34593629; IPI with PRKCQ PMID:34593629; IPI with PRKCD PMID:34593629
- PYDC1 (pyrin domain containing 1): enables, IPI with IKBKB PMID:12656673; IPI with CHUK PMID:12656673
- RIPK1 (receptor interacting serine/threonine kinase 1): enables, EXP (has input RIPK3) PMID:22817896; IPI with RIPK3 PMID:22817896
- RIPK3 (receptor interacting serine/threonine kinase 3): enables, IPI with RIPK1 PMID:22817896; EXP (has input RIPK1) PMID:29681455
- SLC12A1 (solute carrier family 12 member 1): enables, IPI with OXSR1 PMID:21423148; IPI with STK39 PMID:21423148; IEA
- SLC12A2 (solute carrier family 12 member 2): enables, IPI with OXSR1 PMID:21423148; IPI with STK39 PMID:21423148; IEA
- SLC12A3 (solute carrier family 12 member 3): enables, IPI with OXSR1 PMID:21423148; IPI with STK39 PMID:21423148
- STING1 (stimulator of interferon response cGAMP interactor 1): enables, IPI with TBK1 PMID:18818105
- VHL (von Hippel-Lindau tumor suppressor): enables, IPI with AURKA PMID:23785518
- XIAP (X-linked inhibitor of apoptosis): enables, IPI with MARK3 PMID:11865055
